# bacterial-type flagellum hook

Organism: Homo sapiens
Source: Harmonizome dataset COMPARTMENTS Text-mining Protein Localization Evidence Scores
Set type: cellular component
Association: protein-cellular component associations from automated text-mining of biomedical literature
Measurement: association by text-mining

The portion of the flagellum that connects the filament to the basal body. Examples of this component are found in bacteria. (Gene Ontology, GO_0009424)

Genes (20):
- CRISP1 (cysteine rich secretory protein 1)
- KCMF1 (potassium channel modulatory factor 1)
- FEM1B (fem-1 homolog B)
- HAP1 (huntingtin associated protein 1)
- NFYB (nuclear transcription factor Y subunit beta)
- IDI1 (isopentenyl-diphosphate delta isomerase 1)
- SRM (spermidine synthase)
- DMTN (dematin actin binding protein)
- MPIG6B (megakaryocyte and platelet inhibitory receptor G6b)
- TLR5 (toll like receptor 5)
- HSPA9 (heat shock protein family A (Hsp70) member 9)
- ARSH (arylsulfatase family member H)
- INHA (inhibin subunit alpha)
- PGK1 (phosphoglycerate kinase 1)
- SERPINA4 (serpin family A member 4)
- CTRL (chymotrypsin like)
- ANPEP (alanyl aminopeptidase, membrane)
- CA2 (carbonic anhydrase 2)
- G6PD (glucose-6-phosphate dehydrogenase)
- ELANE (elastase, neutrophil expressed)
